Relations of Homo sapiens PRRX1 in MSigDB transcription factor motif sets, through Pathway Commons

PRRX1 has its expression controlled by ALX1; CDC5L; CRX; EBF2; FOXO4; GATA3; GATA6; GTF2A1; GTF2A2; HNF1A; HOXA4; HOXA5; ITGAL; LEF1; LHX3; MEF2A; NR1H4; NR3C1; PAX2; PAX4; PGR; PITX2; POU2F1; POU3F2; PRRX2.
PRRX1 has its expression controlled by RFX1; RUNX2; SP1; SPZ1; SRY; TCF4; TP53; TRAF4; VSX1; XBP1; ZHX2; ZNF384.